Relations of Homo sapiens FAM66E in curated interaction databases, through Pathway Commons

FAM66E interacts with EGFR (BioGRID) [PMID 28065597].